Organism: Escherichia coli K-12
Source: Gene Ontology annotations
Aspect: biological process
Evidence codes: IMP mutant phenotype

Genes annotated directly (2):
- dusB (tRNA-dihydrouridine synthase B): acts upstream of or within, IMP PMID:39460624
- dusC (tRNA-dihydrouridine(16) synthase): acts upstream of or within, IMP PMID:39460624

GO term: cellular response to redox state
Any process that results in a change in state or activity of a cell (in terms of movement, secretion, enzyme production, gene expression, etc.) as a result of a stimulus indicating redox state. Redox state refers to the balance of oxidized versus reduced forms of electron donors and acceptors in an organelle, cell or organ; plastoquinone, glutathione (GSH/GSSG), and nicotinamide nucleotides (NAD+/NADH and NADP+/NADPH) are among the most important.
Identifier: GO:0071461
Synonyms: cellular redox signal response
Parent terms: is a response to redox state
